NHLH2 (nescient helix-loop-helix 2)
Homo sapiens, ChEA3 tissue library, adipose

Content: genes co-expressed with the factor in samples of this tissue

Co-expressed genes (300):
SERPINA9 NKAIN1 IL1B FGF19 MMP3 SERPINB4 CXCL1 AC073135.3 MMP10 MMP1 LCE3D EREG PLAU CSF3 WTAPP1 CSF2 RPSAP44 CXCL6 CXCL5 CES5A IL1A CXCL3 ZIC2 ZNF280A LRRC17
TFPI2 B3GALNT2P1 IL24 CXCL8 E2F7 CEACAMP9 AFP GDNF CHRNA9 CALCA SERPINB2 TAGLN3 RP11-404P21.8 NRG1 ACOD1 LIF FRG2FP LRRC15 TRIM36 EEF1E1P1 COXFA4L3 HMGA2 MEX3A PTGS2 PMAIP1
IL6 SLC22A31 IGF2BP1 GS1-184P14.2 C6orf58 SCG5 UCN2 IL11 RP1-34B20.4 COL7A1 XXBAC-BPG248L24.12 RND3 RP11-82H13.2 COL10A1 MFSD2B ZNF804A TMEM132A CLGN SERINC2 SH2D5 SPRR2D IVL IL36G PDCL3P3 NAMPTP1
WNT5A POU2F2 ELOVL4 SERPINB3 IGF2BP3 TAC1 DAZL RP11-3J10.7 WLS HSPH1 TNFRSF10B TXNP5 LIMK1 PHLDA1 FOXQ1 CDCP1 EVA1A AC009237.17 AC009238.7 AC007919.18 TRAF4 AC011043.2 AC011841.1 PSME2P2 GDF15
TMA16P1 SERPINB8 IL12A PDLIM4 C1orf94 QPCT SNRPFP1 DUXAP6 AC098614.2 BEX1 RP11-312J18.5 ADAM23 HSPE1P3 AKR1B1 STEAP1B NAMPTP3 MSX2 GPR68 ADTRP CCNE1 GJB2 MAGED4 TDO2 SLC10A4 MAGED4B
NR0B1 RP11-740N7.4 WNT7B EPHB1 IL36B CAMK1G FHOD3 MAGED1 IFNL4 IL36RN STC1 AP000936.1 INHBA IER3 RP11-432N13.2 AD000091.3 CKAP4 DLX1 FDX1P1 CD82 ST6GAL2 SLC4A2 RP11-760D2.10 MMP14 FOXL2
TECTB GADD45A TTC29 RP5-1009N12.1 BEX2 RPLP0P2 SLC16A6 BRSK1 LRRIQ1 GPX7 HMGA1P1 HMGN2P6 TMEM217 CRACD RAI14 PLK2 HMSD SPDL1 NID2 ALX1 ODAPH GAS2L1P1 FBLL1 CERS1 TOB2P1
RP11-345J4.5 IL31RA AC007163.1 P3H1 SEC61A1 SERPINB7 DCLK3 ADORA2A TCEAL7 BUB3P1 CBARP PHF23 RELL2 HAS2 SPINDOC DLX2 LIN28B ARSI KNSTRN CDC25A GSDMC LCE2A FBXO16 RPL24P7 PIANP
ARMCX2 EXTL3 ADAM19 AEN IGF2BP2 MANF ZNF425 HMX3 FIBIN P3H2 CFAP119 APLP1 ABCF1 FBLIM1 PLEK2 GALR2 GJA3 GBA1 CYB561A3 MATN3 BMP1 RAB27B ASPHD1 ACTN1 SERPINA2
ELFN2 RP13-444K19.1 TNFRSF12A SPRED3 SMIM21 PHLDA2 PIK3R2 SAMD15 PKIB CCDC8 CEND1 FZD2 RP4-641G12.4 HMGN2P31 OR2W6P ARHGAP39 SLC38A7 GRIN2D LPXN PRMT6 OR2B6 LAPTM4B TRIM62 SQLE LLGL1
SALL1 CD274 PAICS MLLT11 TTYH3 HES2 RPS17P5 ARCN1 DRP2 RP11-359E7.3 SPATA2 FOXD1 NALF1 ABTB2 P3H3 MRPL50P2 PRAF2 NAT14 TMEM263 CKMT1A SLC35F2 B4GALNT4 POPDC3 MINAR1 CHRM4
COL27A1 COL22A1 CTXN1 NPW CHPF2 TRIM46 FNDC10 TWNK PFN2 RP11-501C14.7 CTC-428G20.1 TMEM233 PPIF PIP5K1A YIPF5 MAB21L2 AMH COL1A1 HKDC1 FHL2 MMP12 NUDT10 GLIS3 TIMCCP1 RBM46
